Factor: TAF15 (TATA-box binding protein associated factor 15)
Organism: Homo sapiens
Source: GTRD 20.06 (part 5 of 6)
Method: at least one ChIP-seq meta-cluster of the factor in the promoter, -1000 to +100 bp from the transcription start site

Bound genes, continued:
AURKB, GOLGA4-AS1, SLC25A35, EHBP1L1, GPSM3, FRAT2, TBKBP1, FAM131B-AS2, KLF6, ZNF473-AS1, AC010325.2, BRD3OS, MSL3, AC098828.2, SLF1, COL19A1, ASCC2, DACT2, PLA2G4E-AS1, SLC38A12, MRAS, ENSG00000227482, SOX9, TP53TG5, TPST2,
CDC42BPG, SPARC, ANKRD36B, CRTC3-AS1, LITAF, PLSCR3, WDHD1, KRT13, ENSG00000280239, CD2BP2, KYNU, FNDC3A, TBL1XR1, YTHDC2, ZNF853, LARS2, GPR135, SLC40A1, KIF18B, ZNF83, CHML, HNF4A-AS1, PPARGC1B, ENSG00000225978, MAP3K10,
ZCCHC17, ECHDC2, PPP6C, AL137802.2, ARSG, BZW2, CD274, GSK3A, MMUT, TIMM23B, CDKN3, RAP1GAP, PTGES, TNIP1, DYNC1I1, CYP51A1, TWNK, AC068205.2, CDC26, ENSG00000269303, ENSG00000251450, ENSG00000249116, ERCC5, AL022157.1, CCNL2,
ENSG00000259700, AL513211.1, USP22, ERBB3, SYNPR, MIR4498, METTL27, CHRDL2, RPS19BP1, CDKL2, HAUS5-DT, MOSPD1, FMNL3, ODAD4, ENSG00000250247, CNNM4, TMUB1, ENSG00000248895, ENSG00000246100, KBTBD12, AC090630.1, ITGA2B, EXOC2, ENSG00000252284, SUPV3L1,
AC243829.1, BBS9, ST6GALNAC6, ENSG00000159247, SIGLECL1, ASNSD1, ARID3C, RESP18, RFC2, PECR, DAB1, PTRH1, LCTL, ADAMTS15, PCBP2, PCDHGA4, JUN, SPA17, CMAS, LY6K, FOXD1, ENSG00000106540, ENSG00000251015, TAF15, SGSM2,
ENSG00000261002, MIR429, SLC38A10, ENSG00000257052, IKBKE, ZNF20, PALD1, LOC100420424, RESF1, CNN2, AC137630.3, SOX15, ENSG00000283224, LDLRAD1, TBC1D9B, TMEM39A, PMAIP1, ITGA3, LIF, ENSG00000224341, AC010327.5, ZNF582, POPDC3, SERPINA6, Z97205.2,
CARMIL3, ENSG00000239809, TERF1, MAPK1IP1L, GRAMD4, APBB2, INIP, TGM6, EDRF1, ATP4A, MRTFA, VPS13D, FAM107B, AIDA, CNIH2, GNRHR2, RBP4, TRAIP, CTDSPL, TEX2, LASP1, PIGX, FANCD2OS, CPSF1, ARFGAP1,
ZNF483, SDAD1P1, ENSG00000272407, RBM18, TAT-AS1, MYH7B, PRKG1-AS1, PCCB, GET1, MLLT10, FKBP8, RCOR2, HS3ST1, FBXO45, IQCC, PRCP, LRWD1, KIAA1210, NPW, HSPE1-MOB4, TAGLN2, PRRT1B, SLC30A6, DUSP14, NUCLEOLIN,
NEMP2-DT, NPIPB2, AL732314.6, FAM3A, AC005342.1, IGHJ6, PACRG, COMMD5, ZNF571, ENSG00000277809, PABPC4, SUDS3, MIR3663, SSH1, ACTR6, TIAL1, KCTD15, ZNF770, CAT, PIK3CA-DT, MIR6746, AC127496.3, PSD2-AS1, NOP9, IGSF8,
USP5, ATP4B, MIR4449, ARHGAP27, RNA5SP379, MMP16, DNAJB1, RNF144A, NDUFS5, DNAH7, LINC02963, ADGRA1, TMEM70, ZNF436, TIGD7, SYPL1, EFHC1, AP001496.2, UROC1, SLC25A10, ATAD1, PTH1R, KRAS, ROBO3, MAP3K3,
SESN1, AC005614.1, TMEM9, ENSG00000187812, POGZ, ENSG00000273084, SSRP1, LURAP1, GPBAR1, CLTCL1, RNU4-84P, VWDE, FAM184B, USP40, UBL3, ENSG00000272195, NSFL1C, DPY19L3, LOC100420930, GRAMD2B, DCK, COMMD7, ENSG00000259788, KLHL11, SLC66A3,
HSD3B7, ENSG00000254973, RNASEH2B, ELP5, CPSF7, PBLD, ENSG00000258658, MIR210HG, GCSIR, DCAF17, LINC01770, HNRNPA1, XKR8, RRAGC, LPIN1, PRDM8, ENSG00000149557, ENSG00000223635, ATP1B3, NAXE, LOC105371824, FNIP2, HOXC-AS2, METTL1, ACOT2,
MIR208B, NPHP3, ENSG00000268723, ENSG00000224040, YIF1A, CLCN4, UQCC6, PSAT1, RTN4R, HINT2, LINC00654, TMCC3, TBC1D16, RAD9A, TNXB, NFKBIL1, KLF16, SMS, HK2, CUL3, AC105935.1, MACF1, ENSG00000215418, NLK, AL583722.1,
LDLRAP1, BORCS8, CREM, SLC35F2, OR12D2, HSF2, ENSG00000273472, SRSF5, SEPTIN10, CAP1P2, ENSG00000275585, DEF8, NRG4, AJ239328.1, DNAJA4-DT, AMN1, ZNF654, CA9, FBXW5, ARHGAP25, KIRREL2, PFN3, ASPHD1, ENSG00000196741, ENSG00000272647,
TRANK1, CIP2A, CTSZ, SP100, ENSG00000253390, PRPF6, LOC105370792, PSMA3, CPEB1, TMX1, AC009163.7, AC009487.3, SYS1-DBNDD2, ENO3, TEAD3, ENSG00000276302, LZTS2, HSPE1P22, ENSG00000273432, CHURC1, NDUFS2, GDAP1, FAM135A, VAX1, PGM5P2,
CROCC2, FGFR3, NEO1, CCDC6, FAM184A, ZNF436-AS1, HHIP-AS1, ANKRD34C-AS1, ENSG00000197536, ARID4B, ENSG00000270316, ZFTA, RPL41, AC016588.1, STK33, SH2D7, MIR150, GPR176, MYBL2, COQ10A, ENSG00000223734, MIF4GD, PFAS, MSMP, ENSG00000277112,
SETD1A, CPEB3, FHOD1, BFAR, RNF31, ZFAND2B, ARMC6, ENSG00000255326, POLR1HASP, TM2D1, RALBP1, ENSG00000120709, SLC25A30, MT-TD, TBC1D25, ENSG00000224043, ITIH5, GLRX5, SLC38A2-AS1, MIR574, CYB561, EXOC1, ZNF468, SNORD46, ENSG00000254271,
LYSMD4, ADGRD2, LINC03048, STRIP2, JAG1, MRPS22, ADAMTS6, SLC60A1, ENSG00000257520, ENSG00000265257, AC005722.4, PDE2A-AS1, SLC16A7, SNORD48, CLN5, TP53I13, ATP1B1, ENSG00000254732, CLIC5, MIR4664, SPMAP1, DPEP1, IL17RA, AC005288.1, ZCRB1,
ENSG00000231920, UNC119B, HEXIM1, SYDE2, MCM5, MIR1244-2, PLXDC1, GPR199P, HSPA1L, TSC1, IVD, IARS1, MIR1226, GATM, MTA1, NABP1, UBE3B, GNMT, TMEM250, AL023806.1, CCDC188, AC096996.2, UPF2, SLC8A3, NSUN5,
BMP8A, CD83, LRRC43, PDGFA-DT, GALNT10, EIF6, PROCA1, CSK, DDX39A, PACS2, BMF, ENSG00000242953, SMG7, MYO9B, ANKRD54, TMED8, PSMC3IP, IBA57, LINC01260, RALGDS, RUSC1-AS1, RPL17-C18orf32, MIR3165, TMEM126B, AC006116.9,
STAT6, PORCN, MYH2, TEX14, ACP2, MARCHF9, SMYD4, UBQLN1-AS1, AC064836.3, ENSG00000213120, SLC25A19, C19orf48P, ABCC4, RNU4ATAC, GPAT3, ENSG00000263307, CLTB, ENSG00000231703, DLEU2, GCATP1, DNTTIP2, ENSG00000235010, MRFAP1, MRGPRF, AC005759.1,
TSNARE1, ZNF16, MOK, NCSTN, CFAP97, NSUN2, C8orf44, DPAGT1, FHL2, ZNF554, PTTG1, ESAM-AS1, ENSG00000215909, ST20, YAP1P1, LOC107985579, SERPINF1, PRMT5, GFRA3, RPS23P2, NKPD1, P3H2-AS1, CORIN, ENSG00000204188, MT1IP,
RNASE7, PPP1R27, LINC00682, CYP7B1, MACROD2, ABHD17B, B3GALT4, AL356309.2, PGBD5, PDE11A, AL591845.1, SMO, AC027644.3, C18orf32, P2RX6, MIR548AL, SAMD8, WRNIP1, MORF4L1, SCN8A, RPL36A-HNRNPH2, PGAM2, ST6GAL1, AC005609.2, LINC01551,
PPTC7, MLLT1, INPP5K, ZNF174, HPSE, PAX8-AS1, LATS2, PRPF38B, SLC24A3, SLC31A2, KLHDC3, ENSG00000274397, MTARC2, CARD11, AP002770.1, ATP2C2, RCCD1, CFAP90, ENSG00000228998, ANTXR1, CFAP58, PIM1, ENSG00000283549, PDE3B, FAM120A,
DCUN1D2, BAHD1, DENND6B, ERG28, PALM, ENSG00000226314, LINC00165, DOCK11, XRCC3, TXNL1, ENSG00000203321, NECTIN3, MIR6126, RGMB, EFL1, UCP2, LINC02722, ENSG00000278333, ZNF804B, ATOH8, GINM1, ENSG00000267121, CCDC34, H4C8, ZNF268,
CIMAP1B, CC2D1A, BKGD, ENSG00000260992, ACSF3, RNU6-1223P, ZNRF1, GCHFR, TIFA, PSME3, ABCA7, OMA1, TJP3, RASGEF1A, AGT, FTSJ3, AP3S2, SNORA5C, CLDN7, PAK1, AL356859.1, POU2F2, CXCL3, HDHD5, VPS37C,
LINC01104, CXCR4, ENSG00000256591, TNFRSF8, GFOD3P, AC034102.6, SNURF, CTCF, SNORD58A, DNA2, RBSN, ZNF583, SORD, AC012313.9, ZNF439, CABIN1, ZNF57, DIS3L-AS1, MIR7-3HG, AL592295.4, ANKDD1A, SEMA4B, IKZF2, ZNF542P, ENSG00000267048,
BEGAIN, GPR35, MBOAT7, ENSG00000273299, AC006238.1, ENSG00000278773, GABBR2, STMP1, PPP1R36, KRTAP10-6, SOX18, PNPLA2, FZD6, ENSG00000225407, JMJD7, PPIH, NRIP3, CDK6-AS1, AC012676.3, PLXNC1, HMBOX1, IFT70B, ENSG00000251461, COBLL1, FLYWCH1,
MIR5087, MAPRE3, ASPG, CAMSAP1, SEC23A, PPP1CA, ENSG00000246263, AIP, AC110285.2, ENSG00000230185, GAD2, LOC101928266, AL645924.1, IFT20, BCAS1, SEMA3G, RN7SL838P, ZNF34, AC010913.1, AC004528.1, RAD21-AS1, ASL, ENSG00000272562, ENSG00000232725, CRYBA2,
ZAP70, AADACP1, LRRFIP1, THEM6, LRPPRC, ALG2, GARNL3, LOC100421259, STARD6, SCAI, CPSF4L, COL6A4P1, PPP1R18, FBL, TLE4, VEPH1, NQO1-DT, CCDC62, WIF1, PAIP2, NGB, SLC26A8, ENSG00000105793, ENSG00000234402, NUP107,
CCDC102B, NDRG4, TYMSP2, ENSG00000249740, SDHD, IFRD1, FXYD4, AAR2, LOXL3, STARD5, ENSG00000271855, DBN1, AC116036.2, PITPNA-AS1, ZNF263, CLSTN1, AC087752.3, AC074212.1, ENSG00000269153, H3C8, PITX3, ZNF607, CCDC13-AS1, RLIG1, GNLY,
AMFR, MATN1, ENSG00000264668, DDX60L, CARNMT1, AP1AR, MIR365BHG, DHDH, ATAD3C, NAB2, SUB1, MCTP1, TNFRSF10A-DT, CENPB, ZNF335, APOL3, NPHP3-ACAD11, KMT2D, BMPR1A, ENSG00000280160, MPV17, AKAP11, SLC2A4RG, C1orf174, ACOT8,
ELK1P1, FREM3, ANKRD12, TMEM11, SAAL1, SLC12A5-AS1, ATG13, AOX1, KAT6B, ANKLE2, GORASP2, AL358472.4, UTP15, FZD7, GATAD2B, CORO2A, SNX15, ALDH3A1, CASP6, RNU2-15P, ENSG00000280890, PDP2, FHAD1, ADAM33, DRD2,
YTHDC1, ENSG00000280675, HYDIN, C2CD5, IGFBPL1, MGAT4C, NFS1, CTNNBIP1, ZNF701, UBE3D, DDHD1-DT, XPA, AL139384.2, ATXN1L, LETM2, ENSG00000266950, FAM24B, CCDC17, LOC101927344, LEMD1, SNX27, ENSG00000228801, MEIS1, ENSG00000224988, PIEZO2,
RHBDL1, RASA2, MKKS, ANTXR2, NDUFAF5, CCN4, TMPOP2, SEC16A, CEP164, ZNF321P, ENSG00000123009, PRSS41, HSPA12A-AS1, EPN1, MLH1, ATP5F1D, PHYHIP, ENSG00000226945, LINGO1, COL9A3, ADAMTS4, RNPS1, EYA1, C1orf146, AL132855.1,
TBX10, MARCHF6, ITGB1-DT, SMC2, COG3, ZNF75A, VDAC2, YJU2, ZKSCAN7, UBAC2, ENSG00000257252, ENPP6, TUBA3D, STX3, SNHG5, DDA1, RAP2A, AP3M2, HDAC3, KBTBD4, ST6GALNAC4, CENPW, CPSF2, F2, SLC25A1,
MIR4515, TMEM238, PAN2, SNORD60, FXYD5, RAET1L, MIR4757, EML5, MAP2K7, ATRAID, ZFPL1, MIR455, AC025810.1, SORT1, SLC25A14, FGF12-AS2, DNAJB6, MMP15, CCN2, IRF2, EPAS1, ACTR10, ABCC1, STAG2, NECAB2,
SAMD11, ENSG00000239614, SLC44A3-AS1, ENSG00000271361, MIR4710, HMGB2, FEM1AP3, DEPDC1, ENSG00000213904, COG6, UTP18, LOC729732, BARX1, AC118755.2, PDIA3, SMDT1, CDS1, RNU4-2, RASAL3, RTP5, EML3, HAMP, CDK17, ZNF491, LPO,
S1PR5, SCRIB, MRPL4, UBE2V2, DHH-AS1, GNPAT, ENSG00000205971, KRT18P58, AL365295.1, MARS1, ENSG00000253395, LOC100289230, IGFLR1, PRKCD, LRRK2, YWHAQ, DPP9, PANK3, MIR4285, KRI1, RNF227, MRPL18, ZNF26, FANCI, DHX40,
ENSG00000228340, ATP13A3, IMMP1L, LIN7B, RASSF1-AS1, GPR146, MTCL1, DHX36, DYRK2, HDHD3, LINC00662, ZMAT5, ARHGAP40, CIAO1, CYRIB, CNGA1, ANKRD52, PLCG1, ICMT, ENSG00000232121, ZFPM2, OPN3, RNF19B, TUBGCP5, UBE2G2,
AC073896.4, IGLV1-51, FBXO21, VPS33B-DT, TMPRSS12, MTUS1, ENSG00000272617, GBX2-AS1, CCDC134, ERVK3-1, SDC1, ANKRD20A8P, AC068898.1, XPOTP1, SNAI3, LYAR, LRRC46, PIPOX, PCGF3, ENSG00000234535, IL40, TMEM18-DT, ZBTB5, STX4, MTRR,
RPL17P39, ENSG00000213888, DMAC2, NQO2-AS1, ENSG00000261575, HIST1H3B, CAPZA2, RPS27, OLMALINC, TEAD2, MEGF8, TMEM216, SPTLC1, GPATCH11, ASB16, TMEM17, AGPAT5, AL389889.1, SMAP1, ARHGEF37, COP1, DCDC1, ENSG00000235944, ENSG00000224128, CACNG6,
ZNF573, MPP1, KIDINS220, TSPAN17, NSMF, KHDC4, SNX25, SLITRK3, ENSG00000263709, AFF3, PWP1, CTTN, MSLN, DYNLT4, ENSG00000270604, ERLEC1, SKOR1-AS1, TMEM87A, PARP9, TNFAIP8, PITX1-AS1, LINC01287, IFT57, CSPG5, ENSG00000225398,
RAD54L, LINC01115, ENSG00000269646, FBXW9, TOP3B, EIF2B5, LYSET, ARHGAP22, FMC1-LUC7L2, PRDM4, ASTN2, SNX10-AS1, CDAN1, ESYT3, ENSG00000279539, C17orf58, SCML2, MAP3K1, TMEM123-DT, GAS2L1, CLEC4D, ANTKMT, STOML2, DVL1, NKIRAS2,
ZNF213-AS1, CYFIP1, ASNS, SNAPC5, TMEM68, TMEM106A, SLC13A5, ZNF236, LRP5L, NDUFA3, CYP17A1, PGK1, MIX23, LHX6, ENSG00000250432, SAP30L-AS1, PSCA, ENSG00000265690, PKN2, ZNF519, THAP10, ALMS1, MGAT2, UBAP2L, NLRC5,
MMP24OS, LOC124907880, CIT, REEP2, ENSG00000274212, URI1, SLC9A2, PLEKHJ1, CDKN2C, TOP2A, NAGS, SLC7A5, CYBC1, ENSG00000272679, CELSR1, TRIB3, AP000769.2, TMEM150B, FBXO42, COPS7B, TTBK1, LOXL1-AS1, CTNNA1, AF213884.3, LRRC52-AS1,
SMC1A, TRPM3, KATNB1, EPHB1, PRSS27, ENSG00000261227, AC017100.1, SNHG10, EXOC3L4, PRANCR, ENSG00000171714, ENSG00000235042, ZSCAN25, LAMA2, CELF6, AC025766.1, SLC3A2, KIF3A, SGCA, ENSG00000218586, SPESP1, ZNF570, ARPC1B, AF129075.2, TEDC2-AS1,
LINC01143, GPR20, RPL22L1, EFS, NIPBL, PDCD6IP, PPP1R3D, AC027801.4, MFRP, CRISP2, L3MBTL4, AGBL2, POFUT1, TTLL5, ITGA9-AS1, ENSG00000224629, LOC124905068, PDIA6, LRFN4, ZNF671, GZMM, NINJ1, PGM2, THOC7, MCTP2,
ABHD14B, GUCY1A2, MTND5P11, FIZ1, NTSR1, CYP24A1, TRA2B, ORMDL3, TNFRSF10B-AS1, WDR27, KDM5C, MMP2, GRIFIN, ANKRD13B, SLC7A7, ENSG00000226659, HSD17B10, RGS2, MCRIP1, WDTC1, ENSG00000168746, SLC30A1, ZP1, C1QTNF12, CAPN1,
MEA1, ENSG00000188223, VKORC1L1, AC027243.1, LRRC7, IFITM3, ENSG00000224579, TTC23L, GMPS, FSIP1, KCNK7, SOX8, TMCC2, SPATA6L, PHPT1, VWA1, GSN, ZNF684, ENSG00000227036, RHBG, RIOK3, GBA1, MIR1225, CKAP4, ATG14,
ITGAL, LGR4, RFNG, ELP3, S100A1, KIF23-AS1, ZNF419, CDH8, CCDC13, MAK, SNCB, SPTLC2, MIR181D, PIMREG, HAGH, BMAL2, ZSCAN5A-AS1, TOR3A, MIEN1, LMAN1, ENSG00000229947, SSH2, FRS2, EPB41, VSIG10L,
BTBD10, TBC1D20, TCAF1, IQCN, ENSG00000263020, LZIC, LURAP1L-AS1, ZNF606, AL158151.3, PPP1R9B, MIR1915HG, BRD10, NELFA, MIR4734, DDX19A, LINC01029, NEAT1, NEK4, PHB1, DUSP22, AC110285.5, HTR5BP, NSD3, EPG5, MIR5091,
AC139530.1, ENSG00000268149, LINC01780, RERG, CACNA1B-AS2, LINC01101, KMT5B, SP140L, TWIST2, ENSG00000225905, CERCAM, SMNDC1, BCLAF1, VPS9D1, ANKRD46, COL6A1, ZDHHC20, EIF5, USP43, DAD1, TNFRSF10C, CHCT1, ZSWIM8, SLC25A51P4, HNF1A,
AC009560.1, LOC105372480, ENSG00000268400, CLPB, BRD2, NOD1, FAM86B1, PTBP3, RAB35, ENSG00000256632, TVP23C, ZFP69, DIAPH1, EEF2K, MYH11, PCBP1, ENSG00000279413, CHMP4C, LCN10, AC074044.1, ACTE1P, AFDN, DLC1, FASTKD4, TSNAXIP1,
FAM174B, LRRC10B, COXFA4, RENBP, CRLF1, ENTPD4, MED21, ZNF429, ENSG00000279009, FAM117A, SRBD1, CCDC142, MIR127, WWOX, PLIN5, AL354892.3, RN7SL160P, PNPLA4, RPL36A, GPC1, CEP192, TCF7L1, AC061961.1, TP53TG1, AC080013.5,
AL031186.1, ENSG00000255166, SEC14L5, ZBED1, ARL2BP, TCF4, AL445685.1, SEC22A, RB1CC1, ZNF674-AS1, TECPR1, AP000350.5, WHSC1L2P, SLC60A2-DT, SLC35B3, WDR89, PPAN-P2RY11, MGST1, LOC124905349, AC087222.1, LOC101929305, CAMK2B, CHRNE, ENSG00000211682, SCNN1D,
SRA1, MIR4754, AC017074.2, CFAP418, GADL1, STEAP2-AS1, WDR37, ATAD3B, CDH24, NINL, FBXO33, ACVRL1, LHX1-DT, PJVK, ARL2, B4GALT2, AP003119.3, NUP35, USF2, IQGAP3, FYB2, HADH, ZNF672, PRKAG3, ENSG00000225969,
CALCA, SLC25A21, GGA2, ENSG00000253695, MRPL55, RWDD2B, THBD, RPSAP31, DENND2A, ENSG00000249494, RNPEPL1, ZDHHC21, BBS7, SMARCC1, FKBP5, ZNF283, ENSG00000264589, PLA2G15, GASK1A, WBP1, RBAKDN, SNORD12C, BACC1, ST13P17, MTMR9,
ENSG00000277986, ZNF136, UBR4, ERN1, IFNAR1, BRF1, TMEM127, UBA6, RNVU1-14, FERMT2, ZNF592, AC131212.1, LRRC71, ENSG00000274922, NDUFB6, ENSG00000273596, NAALAD2, SNRNP27, RORA-AS1, CPEB2, AC004771.4, GPLD1, WDR18, RASD2, GAPDH,
GRWD1, ENSG00000180610, XYLB, ENSG00000228816, TOX-DT, GSKIP, ENSG00000228146, CDH4, LOC124900217, ARSA, ENSG00000257433, AGK-DT, RNF138P2, RPL7, SLC30A2, ENSG00000234816, ATG12, DPM2, EPOR, FLNC-AS1, ATP2A3, SPATA13, ADGRD1, GUSBP11, CEP85,
TNFSF12-TNFSF13, R3HDML-AS1, ZDHHC12, CFB, AC009118.2, TMEM200C, TENM4, RELB, CDIPTOSP, DUSP16, TRPM4, CFAP263, TSNAX-DT, YME1L1, ASF1A, LRRC8C-DT, TMPRSS4, HK2-DT, LRRC42, IQGAP2, COBL, DMXL1, TLX2, NXF1, RPS14,
OAZ3, EMG1-1, ENSG00000272273, SEL1L, AJM1, RFC1, PYCARD-AS1, RNF138, UBE2D4, MICU3, QARS1, UBOX5, ENSG00000100101, RIMS2, MAPRE1, RFC5, BDP1, LINC00424, ENSG00000229068, NPL, LOC100996696, CAV2-DT, TRPV4, NF1, SETD1B,
FZR1, FRMD3-AS1, ENSG00000225173, TCEANC, SEC31A, LSS, DNAJB12, INTS7, ZNF71, BMP4, DUS3L, CDK9, ANKRD30BL, ARFGAP3, NPDC1, RNF150, HID1, KLK4, ENSG00000234043, ZNF562, ADD3, CISD1, BRIX1, CFAP221, SCAND1,
SUSD4, DHRS11, MYO7B, ENSG00000270330, ENSG00000279886, AC121338.2, SHC1, ARRB1, STXBP5L, MIR153-1, MEIOSIN, MAPKAPK5-AS1, BHMT, ENSG00000269038, CHTOP, BRCA1, SIX2, GALE, OCRL, PXT1, AC011466.1, CAMK2N2, UNC80, ENSG00000279137, AC010336.1,
SMPD3, AC009102.2, ARL6IP6, ATP2A1, EPM2AIP1, IPO9, LINC01159, CEP152, HSPG2, SKP2, PEX5L, AP000919.4, PRR18, COQ10B, PGP, PDE4B, ENSG00000270504, YWHAH, ZNF195, PIP4P2, SH3RF1, RIOX1, SRCIN1, HAND2, MRPL50,
PERM1, SIGLEC10, IBA57-DT, LAT2, CRTAP, ALG12, RAB3IP, LARGE1, OIP5, C15orf62, TMEM147-AS1, TMEM234, OSBPL5, SLC25A27, ENSG00000258504, IPO8, AC011498.1, DNMBP, ARID3B, TMEM278, IGKV6D-41, PLPP5, MTDHP1, MAN2A2, DPP7,
BRMS1L, PLIN4, CDC37L1, PSME2, LSM10, ENSG00000228616, TMEM138, FCSK, FDPS, ENSG00000260219, FAM89A, ENSG00000264538, ERI2, CDKN2B, HAPSTR1, KXD1, AC008991.1, AL353593.1, TMC8, NT5C, HSD17B1-AS1, ENSG00000277427, AL583722.3, WDR74, NEMP2,
RABGAP1, MTHFS, ABCC5, ENSG00000264970, ENSG00000280186, AL390294.1, ENSG00000274269, ST20-MTHFS, UBL5, PRAME-AS, UBC, NFKBIB, ENSG00000203709, SNX13, FAM149B1, ENSG00000258582, LOX, SELENOT, AL590714.1, HSPA1A, RNA5SP530, MUC1, CCDC126, HES4, UVRAG,
PAF1, SSBP4, GRIK4, RASGRP1, GPRIN1, UBE2J1, MORC4, AOPEP, CEP170, UBAP2, UBE2M, ATP6V1C1, HTRA2, RIMKLA, NLE1, CDNF, AC003070.1, ZSCAN26, TZMP1, RNVU1-15, DYNLRB2, AP003680.1, IDH3B, FCRLB, ENSG00000239831,
ZNF709, ST3GAL2, DNAJA2, AGTPBP1, ENSG00000278918, GJB1, PFKFB3, EFCAB10, ANXA2R, SELENOS, NUF2, ADAD2, NMUR2, PPP1R1B, AC127029.2, TYW1B, GCH1, DMTF1-AS1, HEY1, GNB5, DECR2, RAPGEFL1, CPE, TRIM45, RPS28P5,
ACOX3, HSPA2, WDR53, MIR106B, ZNF18, TENT2, GNG13, TAB3, P4HA1, ASB1, PTAR1, ATP10D, AP001266.2, TPSP1, GNL3, MIR3124, HES2, GRB7, LHFPL5, LYPD1, PROK2, ENSG00000230415, ENSG00000260282, CAMK2A, POM121L2,
CHN2, LRRC8A, KPNA3, GPC2, QDPR, EOLA2, AC024267.6, AP001029.1, AC008403.3, ENSG00000271698, FOXRED2, GYG1, CYREN, AMOTL2, ENSG00000261582, WDR11, TSTD3, H3C9P, GLRX5P3, MIR4716, CEBPG, PEAK3, SLCO6A1, ENSG00000273677, SPOCK2,
GFRA1, PLEKHA2, PLCB3, ALKBH3, AC008738.5, GCN1, DPYSL4, HEY2, CAND2, EPCIP-AS1, IL17C, ROCK1, AC009133.4, MIR9-1, SPEF2, ZNF24, IGLV2-23, SSU72, AC131009.2, HOXA6, ADAM30, ENSG00000131152, LOC107987282, SELENOI, DDAH2,
SLC47A1P1, AF038458.2, RPLP0, TMEM161B, VAMP2, SMAD9, MAGOH-DT, ENSG00000259923, MYL12A, ZNF133, PAN3, CCNK, DDX27, MIR135A1, HLA-B, RN7SL657P, LINC02418, MDH2, TSPEAR, EVL, WNT4, KPTN, AFAP1, SLC37A4, ENSG00000264920,
AC018553.1, AC026124.2, JADE2, CCNP, BLOC1S3, VSIR, BCL2L12, PLCD3, UBA6-DT, ENSG00000262539, WFS1, BLOC1S5, ENSG00000267552, CHMP1B, ENSG00000279988, ENSG00000264070, ERFE, RER1, PPP1R7, ENSG00000231881, SLC39A9, AC079174.1, SYNGR4, MGST2, DLGAP4-AS1,
SAMD10, SLC28A2-AS1, ENSG00000260342, SOX1, IQSEC1, MRPL38, USP37, N4BP2L1, GEMIN5, SPHK2, SPRED2, DCAF15, KIFC2, LIN28B-AS1, AC079305.1, GIGYF2, PHF20, MED26, ENSG00000256035, PTK6, SIPA1L3, PROX1, RNU1-38P, ENSG00000258633, ZNF251,
SDCCAG8, HSPA8, PCDHGB7, HMGB3P22, TM7SF2, NFIX, BCL2, CBX4, PRXL2C, SLC35E3, MEF2C, RALY, TECPR2, CRY1, WSB2, DDX49, FAM157A, TIMM50, ATP5MF, PALB2, RPL23AP89, RANBP9, PAK1IP1, NEURL3, REX1BD,
BICD2, HOXC9, ENSG00000266448, ENSG00000263627, EIF3L, KLK6, USP27X, RTN2, TRMT13, GNA13, SNORA48, CA2, LATS1, CCAR2, EIF4G2, LILRB3, LOC124900430, ENSG00000259984, TMEM263-DT, ASGR1, OR7E156P, MYNN, SDCBP2, APLP2, AF131216.4,
ENSG00000270427, ENSG00000243479, RNA5SP413, USP38, ERCC6, ENSG00000279993, SPIN3, CBR3-AS1, U62317.2, ENSG00000280414, CADM3, S1PR4, PFDN1, AHSA1, LPXN, GPR19, ADCY3, CDK1, RAB8A, ENSG00000250938, DDX51, SLC22A3, TSEN34, LOC101927702, AC099508.1,
FYN, PSMG4, UBE2R2, ZNF713, GTF2F1, SLC34A1, ENSG00000224637, LINC01689, CKMT2-AS1, RN7SL472P, CD72, SFXN2, ENSG00000245059, CDK5RAP1, M6PR, B3GAT1, LINC00472, ADCY5, CEP43, CCDC57, ITIH3, USP3, LAMB2, REST, ENSG00000248275,
DNAAF1, TTI1, LMO7-AS1, CH25H, ENSG00000263958, CXXC5, ENSG00000278736, TRAPPC13, RASGEF1C, ZNF829, NPTN, VAT1, GRK3-AS1, ENSG00000269954, UBE2T, TMED2, LETM1, OR10Y1P, CPNE7, GPR137C, CDKN2D, CIB2, MTERF2, SPCS1, CASP3,
HERC1, NMUR1, PROSER3, UTS2B, ETS2, AC116351.2, TRIM16, CAP2, MAST4, ENSG00000258568, AGPS, LINC01572, KRT40, GNAL, RPL10, RNF121, CRIP2, GINS1, OAZ2, LOC124900193, ENSG00000177173, UBIAD1, ZFR, IL13RA1, RGS3,
STX5-DT, ERICH5, ZFX, CATSPERQ, AC005096.1, MTERF3, RAB24, ESRRA, AP2B1, DOLPP1, CRADD, MDC1, LAMP3, ACOT9, PIWIL2, FMNL1, TOMM6, ENSG00000254762, SNORA78, ARIH2, CEP135, CCDC186, LTC4S, TMCO6, ENSG00000224968,
ENSG00000226553, PIH1D2, NMNAT2, GSK3B, HPCAL1, AL023803.3, MIMS1, CHD1L, TVP23C-CDRT4, FGFRL1, SNAP91, ANKRD34A, RBM11, POU6F1, RPL30, LINC02167, BCAM, FASTKD3, NFATC4, RADIL, AC103564.1, KCMF1, LOC102724087, ZNF512B, GRPEL2,
PSME2P3, SLC46A3, DFFB, TMEM242, AC008738.1, TBX4, IRAK4, KBTBD3, MKLN1, BMPER, PFN2, DNAH3, ENSG00000260411, AMIGO2, TTC39B, GOLIM4, WHR1, C1orf56, ZNF890P, SEC24B, ENSG00000258010, ENSG00000224172, AC131235.3, AC064805.1, ZDHHC18,
RPL11, SKP1, DNAAF9, RAC3, OLA1, SH2D2A, ATXN2, ENSG00000224167, ZNF426, AP001453.1, MAN1A1, DDX59, LINC02282, MLEC, TACC2, ASZ1, ENSG00000278050, FBN1, IFRD2, BMPR2, MEPCE, APLF, PPP4R3B-DT, TMEM132A, TMEM41A,
VTRNA1-1, EDC4, TP53RK, TONSL, ENSG00000163602, SLC25A46, RAD51-AS1, DRD1, LPCAT3, SEC14L1, CYP2AB1P, IRF1, SLBP, DDX47, PYGO2, AC007881.3, ZBTB10, CTNND1, ENSG00000256594, PYM1, TMEM238L, ENSG00000280033, ENSG00000282840, RN7SL525P, TMX2-CTNND1,
SMIM13, NAPRT, AC022154.1, RANBP2, CCER1, CDC40, ENSG00000235910, AP3D1, CSNK1A1, AC073957.1, MIR129-2, MAD1L1, ENSG00000242613, PREX2, BNIP2, IL6ST, BICD1, AL353801.3, EOGT, AL390719.2, IKZF4, KIAA0753, SLC35D3, WARS2-AS1, ENSG00000226355,
AGAP1, AP001107.5, SOX2-OT, AC148476.1, PACC1, TTLL7, WDR82, ENSG00000259217, LIN52, EXOSC5, LOC124905069, SMC3, ART5, ERP44, PIN1-DT, WIPI2, CDK11B, ZBBX, INO80B, ZHX1-C8orf76, PGPEP1, LMBR1L, PIGV, RPS2, GPR6,
GSTCD, WASF1, RBM44, CCDC157, ISG20, MX1, ENSG00000241946, KCTD8, RRP1, SYCE3, BX323046.1, PEX39, SPIDR, RNF34, DUSP18, RRP12, CSDE1, RPL23A, ANKRA2, TBCK, AC114730.2, PSMG2, BIVM, RPS10, AL606970.2,
ENSG00000279601, ABAT, ENSG00000242992, CATSPERD, JDP2, AC010618.2, ENSG00000203546, SYS1, ADCK5, AIFM2, MAML1, TANGO6, TOB2, ETNPPL, SLC6A6, EML2, ST3GAL5, SGSM3, SPIN2B, MPHOSPH10P1, CHAT, ZNF276, PIK3R2, TMEM18, BTF3,
FZD3, AC103702.1, TIGAR, ENSG00000004866, ENSG00000144455, AF111167.1, UNC13D, CCDC39-AS1, AC004156.1, H3C12, TSPAN3, PLEKHB2, LFNG, EGFL8, AL031714.1, IGLV2-11, ZKSCAN5, EFCAB7, SDHA, C1orf35, GATA1, BCKDHB, AC064834.1, MDGA1, LOC124904039,
IGLV2-8, MMP14, TMEM266, SUSD2, SLC38A6, RAB5B, AC025154.1, DDX52, CDHR3, ENSG00000249266, CASP9, INTS6, ACTR3C, ANKHD1, KLHDC2, ENSG00000236021, QSOX1, RNFT1-DT, HSD52, PRR14L, SAC3D1, SRSF2, PITPNC1, TAF8, LINC00612,
CACUL1, AL583722.4, MTERF4, ADAMTS16, CEP290, TMED1, MSTO1, VWC2, ENSG00000246334, TTC12, CASTOR3P, HMOX2, ETFB, HGFAC, SLC35E4, ASIC2, ZNF790, ENSG00000225640, CCDC14, PPP1R21, SRSF9, MT-TC, WDSUB1, GNB1-DT, MUC4,
ENSG00000215023, LDHC, MIPEPP3, LUC7L3, SNORA26, RRAGA, ARHGEF18, SGCB, ANGPTL2, SNORD95, MDN1, RDH13, INTS6-AS1, PPIF, MIR4672, DCTN1, RGS22, LRP5, LRRC8C, EVC2, LOC124907725, MSH4, ZBTB47, ENSG00000266994, PRMT5-DT,
C1orf87, AHNAK2, PSMA6, COG4, RBM39, ENSG00000253884, CSTB, MSH6, WDR83, RABGEF1P1, P3R3URF, H2BC18, GDAP1L1, MRPL47, CAMKMT, ATP1A3, AL691403.2, AMACR, TNFRSF21, DSP, RNF40, CORO7, AC004160.1, ENSG00000163156, FNDC1,
AC004597.1, ANAPC4, RNU12, PTPN14, VRTN, ADGRL1, ITGA6, AGFG2, RNU4-63P, ZFAND3-DT, MRPL46, TRUB1, DKK1, DBF4, ARHGAP45, MRC2, UQCRC2, OTUD4, GPR89P, ERCC2, SPIRE2, DNAJC25, CYB5D1, PDCD4, OR2W1-AS1,
GTF2B, AC090510.2, PLA2G4D, TMEFF2, PPM1D, RASSF3-AS1, CWC22, PIK3CD-AS2, HMGB1, ENSG00000276427, LINC01554, NEK5, EIF4EBP1, KLF11, SSNA1, ENSG00000259319, CFAP92, BORA, ENSG00000268790, TUBB, TMEM79, PIN4, PIP5K1C, QTRT1, GNA15,
ZNF317, ENSG00000186301, ZFX-AS1, AL450990.1, ANO8, AL050403.2, SLC16A10, BTN2A3P, COG1, BCAP31, AL133255.1, EEFSEC, SHB, JTB, TEKTIP1, ENSG00000183514, CEP128, STAT2, EIPR1, EEF2KMT, AC022364.1, ZFAT-AS1, TAF4B, IMPACT, AQP7,
RPL37, PLEK2, GFAP, USP32, TRIP6, LONP1, AC005306.1, DGKD, LIPT2, SPO11, CCS, CHMP5, EMC4, NOS1AP, SALL1, AS3MT, MIR4258, ZFP91, INTS9, FZD1, RIF1, RAB6C, CASKIN2, GRAMD1C, NFIL3,
ZNF184, TRPC2, SLC2A6, ENSG00000258256, NHSL3, SCN4A, ARL8A, SNX2, ENSG00000204685, KCNC1, RIT1, AGPAT2, STX1B, OTUB1, NBEAL2, RPH3A, ZNF79, CDK19, SNORD49A, DMC1, BBOF1, KL, EPN3, AC018766.1, ENSG00000156273,
JAKMIP1, GARS1, TFAP2E-AS1, ENSG00000271335, FXR1, DHRS4L1, TGFB2, SLC17A8, TEX9, LIMD1, LYRM9, STIM2-AS1, PLA2G4C, SNORA24B, DCDC2C, NTHL1, LAMTOR4, ANKRD6, SIAH2, APBB1IP, ATP6V1C2, CISTR, GNB2, CRHR1, UPK3B,
DLEC1, PGAP6, ENSG00000230337, SLC4A11, NFE2L3, DNAAF8, GDF9, USP8, RND2, COMMD4, ENSG00000204860, RBM33, RPS12, ZMYM5, PHYHD1, PXK, ENSG00000196114, ORMDL2, PRR29-AS1, DCAF16, ENSG00000259983, TBX6, MYBBP1A, GTF2H3, KCTD7,
NEPRO-AS1, ZNF675, FOXA3, ATL3, SNX25P1, ENSG00000270475, RNA5SP97, ATG4A, KDELR1, TBC1D22B, UBE2Z, KIAA0825, C19orf85, LUC7L, MTG2, SLC22A2, KLHDC9, FAM111A-DT, TFDP1, PPME1, CNOT9, C1QTNF5, MYH9-DT, MAP3K4, CENPK,
SYT2, SEC61G, KANSL1, RNU2-17P, DICER1-AS1, RNF4, RNF114, CENPI, NT5M, THY1, LMTK2, USP34, DBH-AS1, CENPQ, MIS18BP1, TRIM33, TGFA, TESC, VLDLR, CFAP184, KRT15, AC091965.1, CENPE, ZNHIT6, ENSG00000271784,
PUS7L, TACR2, ENSG00000225975, CPED1, PLXND1, ENSG00000173366, SOCS7, CORT, ENSG00000272104, MIR4500HG, CNOT2, PNCK, LOC102723324, MAN2A1, FGD5-AS1, ENSG00000260308, ENSG00000230914, TNFAIP3, PATZ1, ARL5AP3, CAMSAP3, SERF2, TMED9, PIP4K2C, LOC124900560,
TCEAL4, NEGR1, PABPN1, PPP1R35, SLC22A8, NUFIP2, ENSG00000231585, ZAR1, ENSG00000261886, ARGLU1, SNORD86, S1PR1, FUBP1, AL391069.3, ENSG00000236107, SMC1B, LRRC37A7P, ENSG00000283321, LPGAT1-AS1, AC024592.1, ZNF385C, AC002368.1, GRM4, TUBGCP4, ICA1,
NAPG, ENTPD7, ENSG00000233352, ENSG00000225511, AC004908.2, PIGS, KMT2B, BCAT2, MAPK4, AL449423.1, TNS2-AS1, KCNH3, INTS2, ENSG00000170919, JSRP1, IFT88, LSM7, SPOPL, SELENOK, MNX1, AC135178.2, RTEL1, MT-TQ, GAB1, ENSG00000197912,
TLCD4-RWDD3, AC018761.4, AC016257.1, NME2, NR1D1, QRICH2, MUCL3, WNT2B, IP6K2, AC112219.2, CCDC51, DCP2, RPL10P13, EFNA1, LINC01460, ADAM15, ZNF501, AC147651.3, AC243571.2, SRRD, PCK1, RNA5SP434, PPM1K, MIR3190, CLEC3B,
LINC00301, ACYP1, HMG20A, GLO1, ENSG00000159239, ZNF256, MTCL3, CDK5, MROH6, ENSG00000259080, PRDX5, CLDND1, LRP1B, RABL6, HSPBP1, SDE2, LRRC73, PALM3, BSN-DT, LINC00229, LTA, TLN1, ENSG00000223478, ENSG00000271853, ZBTB9,
MRPL39, SHBG, ENSG00000272994, PXDC1, ENSG00000267129, ALOX15, CPLX1, EXOC3L1, SMYD2, ENSG00000255347, NXT1, HAUS5, SLC8A2, USP21, TRAP1, ENSG00000275069, TUFMP1, ENSG00000237276, GFM1, TMEM72-AS1, FOXA1, MAPKAPK5, ENSG00000279744, ENSG00000248587, ENSG00000282933,
ADAM2, SOCS6, RBM45, ENSG00000232044, MTDH, BTAF1, ENSG00000267472, LOC101929270, CTSL, TTC33, ZNF891, CDC73, ENSG00000272721, CCN1, ATOSA, RPL29, SLC30A6-DT, LINC01750, TNIP2, AL592166.1, COG2, MRPL12, COL4A4, HPS3, ATP1A1-AS1
